Organism: Homo sapiens
Source: DisGeNET, all sources
Class: Finding

Score 0.3 or more (102):
DNAH11 ACADM AHR ANXA2 ANXA5 APBB2 APP STS BCAT1 CALM1 CAV1 CD36 CNR1 CTSD CYP2D6 ACE AKR1C2 DYNC1LI2 DRD2 EZH2 FBLN2 FGF1 GH1 GNB3 GRB14
GSN HTR2C IGFBP5 IDO1 KCNMA1 KCNMB1 LBP LEP LEPR MAP4 MAPT ME1 MEST MMP2 MMP12 MYO1B MYO10 NDUFB9 NID1 NPR3 OXT PIK3CA POMC PPARD PRPS1
RFNG RPL28 RPS8 RPS28 RYK SPARC SPTBN1 TNF TPM4 VIM SORBS2 IQGAP1 LARGE1 ADIPOQ GDF15 ABCG1 FEZ2 LPGAT1 RAMP2 SLU7 FSTL1 MAPRE1 FBXO21 PALLD MPRIP
ARHGEF12 PRKD3 CLIC4 SIPA1L1 SETBP1 COPG2 PYCARD SEPSECS INSIG2 IPO11 ZDHHC2 PCYOX1 GHRL ZWILCH VPS13D FGGY NDC1 STIM2 FTO TSEN2 HDHD2 SESTD1 OSBPL8 NEK7 CAVIN1
METRNL HYCC2

Score 0.1 to 0.3 (22):
CSHL1 SERPINB6 SCD ZFHX3 ATP7B CFH CFI FADS1 CD46 MEN1 PRKN PPP3CA PRKACA THRA TP53 UBE2A FADS2 TACC2 ASXL2 NSD1 ZCCHC7 HELLPAR

Disease: Weight Gain
UMLS: C0043094
